GO term: ribosome
Species: Canis lupus familiaris
Database: Gene Ontology annotations
Description: An intracellular organelle, about 200 A in diameter, consisting of RNA and protein. It is the site of protein biosynthesis resulting from translation of messenger RNA (mRNA). It consists of two subunits, one large and one small, each containing only protein and RNA. Both the ribosome and its subunits are characterized by their sedimentation coefficients, expressed in Svedberg units (symbol: S). Hence, the prokaryotic ribosome (70S) comprises a large (50S) subunit and a small (30S) subunit, while the eukaryotic ribosome (80S) comprises a large (60S) subunit and a small (40S) subunit. Two sites on the ribosomal large subunit are involved in translation, namely the aminoacyl site (A site) and peptidyl site (P site). Ribosomes from prokaryotes, eukaryotes, mitochondria, and chloroplasts have characteristically distinct ribosomal proteins.
Identifier: GO:0005840
Parent terms: is a intracellular membraneless organelle
Child terms with annotated genes: organellar ribosome (83); cytosolic ribosome (323); ribosomal subunit (378)
Aspect: cellular component
Evidence codes: IBA biological aspect of ancestor; IEA electronic annotation

Genes annotated directly (6):
- RPS28 (ribosomal protein S28): located in, IEA | part of, IEA
- RPL10L (ribosomal protein L10 like): located in, IEA | part of, IEA
- RPS4X (ribosomal protein S4 X-linked): located in, IEA | part of, IEA
- RPL22 (ribosomal protein L22): is active in, IEA | located in, IEA
- MRPS7 (mitochondrial ribosomal protein S7): is active in, IBA
- HSPA14 (heat shock protein family A (Hsp70) member 14): colocalizes with, IBA; IEA

Genes annotated directly: located in, IEA (359):
A0A8I3MCP6, A0A8I3MF17, A0A8I3MFN0, A0A8I3MFX5, A0A8I3MH53, A0A8I3MHP2, A0A8I3MHR3, A0A8I3MIG3, A0A8I3MIK7, A0A8I3MIL1, A0A8I3MJP9, A0A8I3MKB4, A0A8I3MKY1, A0A8I3ML69, A0A8I3MLF5, A0A8I3MME4, A0A8I3MPT3, A0A8I3MQ91, A0A8I3MQA9, A0A8I3MSN1, A0A8I3MSV8, A0A8I3MTG8, A0A8I3MTZ2, A0A8I3MVA1, A0A8I3MWI7,
A0A8I3MXD5, A0A8I3MY50, A0A8I3MY99, A0A8I3MYT3, A0A8I3MYX0, A0A8I3MZ02, A0A8I3MZI0, A0A8I3N0R0, A0A8I3N0W2, A0A8I3N0Y6, A0A8I3N1E2, A0A8I3N253, A0A8I3N3Q2, A0A8I3N3R7, A0A8I3N464, A0A8I3N4X8, A0A8I3N5A6, A0A8I3N5L8, A0A8I3N5V6, A0A8I3N6Y5, A0A8I3N7W1, A0A8I3N9B2, A0A8I3NAJ4, A0A8I3NBC5, A0A8I3NEV9,
A0A8I3NG76, A0A8I3NGL6, A0A8I3NIU5, A0A8I3NJK5, A0A8I3NJT5, A0A8I3NKF2, A0A8I3NKI2, A0A8I3NL12, A0A8I3NL41, A0A8I3NLH1, A0A8I3NM91, A0A8I3NMC4, A0A8I3NNK8, A0A8I3NNL0, A0A8I3NNW4, A0A8I3NR01, A0A8I3NRG8, A0A8I3NSI9, A0A8I3NSS3, A0A8I3NTA3, A0A8I3NV43, A0A8I3NVL4, A0A8I3NWX5, A0A8I3NXQ9, A0A8I3NXS2,
A0A8I3NYQ5, A0A8I3P022, A0A8I3P0I0, A0A8I3P0Q5, A0A8I3P0W3, A0A8I3P1A7, A0A8I3P308, A0A8I3P4S0, A0A8I3P526, A0A8I3P5J5, A0A8I3P6U7, A0A8I3P7D0, A0A8I3P7V1, A0A8I3P848, A0A8I3PAB7, A0A8I3PAX7, A0A8I3PBF2, A0A8I3PC01, A0A8I3PC64, A0A8I3PCR9, A0A8I3PD77, A0A8I3PEN2, A0A8I3PES0, A0A8I3PFN8, A0A8I3PFW4,
A0A8I3PFY3, A0A8I3PFZ3, A0A8I3PGP8, A0A8I3PHK6, A0A8I3PHW2, A0A8I3PI52, A0A8I3PIQ0, A0A8I3PJX7, A0A8I3PKS1, A0A8I3PM43, A0A8I3PMH9, A0A8I3PNK6, A0A8I3PP26, A0A8I3PQX4, A0A8I3PTD7, A0A8I3PTV2, A0A8I3PTW2, A0A8I3PVU6, A0A8I3PY96, A0A8I3Q1L2, A0A8I3Q202, A0A8I3Q2V8, A0A8I3Q483, A0A8I3Q4U6, A0A8I3Q534,
A0A8I3Q541, A0A8I3Q5J8, A0A8I3Q5J9, A0A8I3Q654, A0A8I3Q6C9, A0A8I3Q703, A0A8I3Q7M1, A0A8I3Q8U4, A0A8I3Q8U8, A0A8I3Q9A1, A0A8I3QM43, A0A8I3QML4, A0A8I3QVP2, A0A8I3QWC8, A0A8I3QZK3, A0A8I3RPR6, A0A8I3RQR8, A0A8I3RQY9, A0A8I3RST2, A0A8I3RTS4, A0A8I3RWN5, A0A8I3RX87, A0A8I3RZN9, A0A8I3RZX6, A0A8I3RZY1,
A0A8I3S048, A0A8I3S0L3, A0A8I3S0L7, A0A8I3S195, A0A8I3S1K4, A0A8I3S3E7, A0A8I3S3I3, A0A8I3S3N1, A0A8I3S4B1, A0A8I3S5D6, A0A8I3S5Y0, A0A8I3S6U6, A0A8I3S6U7, A0A8I3S8X1, A0A8I3SAH2, A0A8I3SCD0, CALR, Canis lupus familiaris (dog) 5S ribosomal RNA (ENSCAFG00845001776.1), CHST2, EEF2, EIF4G1, FAU, LOC100683928, LOC100684485, LOC100685290,
LOC100685685, LOC100686364, LOC100686569, LOC100687166, LOC100687687, LOC100855547, LOC100855683, LOC100856299, LOC100856351, LOC100856611, LOC100856765, LOC102153530, LOC102154393, LOC102154781, LOC102155220, LOC102155800, LOC102156556, LOC102157274, LOC102157323, LOC106557657, LOC106557682, LOC106557693, LOC106557771, LOC106557880, LOC106558045,
LOC106558139, LOC106558335, LOC106558419, LOC106558632, LOC106558887, LOC106558923, LOC106559080, LOC106559163, LOC106559170, LOC106559461, LOC106559504, LOC106559613, LOC106559663, LOC106559752, LOC106559787, LOC106559872, LOC106559922, LOC106560013, LOC111095093, LOC111096443, LOC111096978, LOC119864483, LOC119864697, LOC119865194, LOC119865614,
LOC119865991, LOC119866007, LOC119866623, LOC119866777, LOC119867317, LOC119867865, LOC119868317, LOC119868360, LOC119868860, LOC119868876, LOC119869157, LOC119869419, LOC119869840, LOC119870509, LOC119870533, LOC119871403, LOC119871743, LOC119872019, LOC119873878, LOC119874064, LOC119874321, LOC119874872, LOC119874890, LOC119876347, LOC119876411,
LOC119876965, LOC119877482, LOC119877541, LOC119877774, LOC119877775, LOC119877776, LOC119879425, LOC119880471, LOC119881401, LOC119881433, LOC479087, LOC488146, LOC490332, LOC607191, LOC607844, LOC608162, LOC608703, LOC608750, LOC608772, LOC610388, LSU_rRNA_eukarya, MRPL11, MRPL12, MRPL14, MRPL16,
MRPL18, MRPL19, MRPL2, MRPL20, MRPL22, MRPL23, MRPL24, MRPL27, MRPL3, MRPL35, MRPL36, MRPL37, MRPL49, MRPL9, MRPS11, MRPS14, MRPS15, MRPS17L, MRPS18A, MRPS18B, MRPS18C, MRPS2, MRPS21, MRPS23, MRPS30,
MRPS5, MRPS9, NCK1, RPL10, RPL12, RPL13, RPL14, RPL15, RPL18, RPL18A, RPL19, RPL22L1, RPL23, RPL27, RPL28, RPL3, RPL32, RPL34, RPL35, RPL35A, RPL36, RPL36AL, RPL37A, RPL38, RPL3L,
RPL4, RPL7A, RPL8, RPL9, RPLP1, RPLP2, RPS11, RPS12, RPS13, RPS14, RPS15, RPS15A, RPS16, RPS17, RPS18, RPS19, RPS2, RPS20, RPS21, RPS23, RPS24, RPS25, RPS26, RPS27, RPS27A,
RPS27L, RPS29, RPS3, RPS3A, RPS6, RPS7, RPS8, RPSA, UBA52

Genes annotated directly: is active in, IBA | located in, IEA (4):
- MRPL4 (mitochondrial ribosomal protein L4)
- MRPS12 (mitochondrial ribosomal protein S12)
- MRPL13 (mitochondrial ribosomal protein L13)
- RPL13A (ribosomal protein L13a)

Complexes and other annotated entities (31):
- familiaris (dog) rRNA (ENSCAFG00030022701.1): located in, IEA
- familiaris (dog) rRNA (ENSCAFG00030007493.1): located in, IEA
- familiaris (dog) rRNA (ENSCAFG00030022714.1): located in, IEA
- familiaris (dog) l-rRNA: located in, IEA
- familiaris (dog) rRNA (ENSCAFG00030014292.1): located in, IEA
- familiaris (dog) lncRNA (ENSCAFG00845030693.1): located in, IEA
- 28S ribosomal RNA from Canis lupus familiaris (PDB 4V5Z, chain B0): located in, IEA
- familiaris (dog) rRNA (ENSCAFG00030022738.1): located in, IEA
- familiaris (dog) rRNA (ENSCAFG00030012577.1): located in, IEA
- familiaris (dog) 12S ribosomal RNA: located in, IEA
- 5S ribosomal RNA from Canis lupus familiaris (PDB 4V5Z, chain BY): located in, IEA
- familiaris (dog) partial large subunit ribosomal RNA: located in, IEA
- familiaris (dog) partial 12S ribosomal RNA: located in, IEA
- familiaris (dog) lncRNA (ENSCAFG00000057518.1): located in, IEA
- familiaris (dog) lncRNA (ENSCAFG00000053190.1): located in, IEA
- familiaris (dog) lncRNA (ENSCAFG00040000045.1): located in, IEA
- familiaris (dog) rRNA (ENSCAFG00030022721.1): located in, IEA
- familiaris (dog) rRNA (ENSCAFG00030012598.1): located in, IEA
- familiaris (dog) 5S ribosomal RNA (ENSCAFG00040007337.1): located in, IEA
- familiaris (dog) lncRNA (ENSCAFG00845009351.1): located in, IEA
- familiaris (dog) lncRNA (ENSCAFG00000058726.1): located in, IEA
- familiaris (dog) 16S ribosomal RNA: located in, IEA
- 5.8S ribosomal RNA from Canis lupus familiaris (PDB 4V5Z, chain B1): located in, IEA
- familiaris (dog) rRNA (ENSCAFG00030001523.1): located in, IEA
- familiaris (dog) 5S ribosomal RNA (ENSCAFG00030005069.1): located in, IEA
- familiaris (dog) 16S rRNA: located in, IEA
- familiaris (dog) partial 16S ribosomal RNA: located in, IEA
- 18S Ribosomal RNA from Canis lupus familiaris (PDB 4V5Z, chain AA): located in, IEA
- familiaris (dog) lncRNA (ENSCAFG00040004295.1): located in, IEA
- familiaris (dog) 5S ribosomal RNA (ENSCAFG00040004272.1): located in, IEA
- familiaris (dog) rRNA (ENSCAFG00030022693.1): located in, IEA

Further genes annotated to more specific terms (102):
A0A8I3NKT5, RNF14, MRPL41, MRPL50, USP10, A0A8I3NXC5, A0A8I3QER7, MTG1, EIF2A, A0A8I3Q150, GADD45GIP1, LOC100686592, MRPS22, ASCC3, MRPL30, A0A8I3PIG4, RPS9, LTN1, MRPS26, UBC, LOC100682801, MRPS34, ISG15, A0A8I3PMC8, RNF25,
MRPS35, UBB, NSUN3, CHCHD1, GSPT1, A0A8I3N334, A0A8I3S5U4, MRPL38, A0A8I3NVU5, ETF1, METTL17, A0A8I3MUQ1, MRPL15, MRPL57, GCN1, A0A8I3PR71, RPL7, RPL7L1, RPL10A, A0A8I3QX28, MRPL55, RPLP0, A0A8I3NM65, RNF10, MRPL42,
A0A8I3NPP5, RPL24, MTG2, MRPL40, MRPS31, DAP3, A0A8I3PHX4, MRPS27, A0A8I3P446, ASCC2, RPL29, MRPL44, MRPL10, MRPL54, LOC119864693, MRPL46, MRPL28, LOC100685053, MRPL51, A0A8I3NPC2, MRPL47, RIOK3, MRPL32, A0A8I3PX95, RPL30,
A0A8I3NUE4, A0A8I3PHB8, MRPL1, MRPS25, RPS5, A0A8I3PC62, A0A8I3RRS8, MRPL48, A0A8I3MP22, RPS10, A0A8I3PE87, MRPL43, DHX29, NEMF, MRPL52, A0A8I3P7N2, A0A8I3P934, A0A8I3PZL8, MRPS28, A0A8I3PF44, A0A8I3NDK1, MRPL39, MRPL58, A0A8I3PV32, A0A8I3MH57,
A0A8I3PLT9, LOC100686620
